Organism: Homo sapiens
Source: Harmonizome dataset DisGeNET Gene-Disease Associations
Set type: disease
Association: gene-disease associations curated from genetic association studies
Measurement: genetic association by data aggregation from genome-wide association and other genetic association studies

Genes (22):
- APOA1 (apolipoprotein A1)
- ARG1 (arginase 1)
- BMI1 (BMI1 proto-oncogene, polycomb ring finger)
- CD274 (CD274 molecule)
- COMMD3-BMI1 (COMMD3-BMI1 readthrough)
- EPHA4 (EPH receptor A4)
- EPHB2 (EPH receptor B2)
- ERBB2 (erb-b2 receptor tyrosine kinase 2)
- ESR1 (estrogen receptor 1)
- FABP3 (fatty acid binding protein 3)
- FGFR1 (fibroblast growth factor receptor 1)
- GATA4 (GATA binding protein 4)
- GPT (glutamic--pyruvic transaminase)
- GSC (goosecoid homeobox)
- IL6 (interleukin 6)
- JAG1 (jagged canonical Notch ligand 1)
- MAT1A (methionine adenosyltransferase 1A)
- MYL3 (myosin light chain 3)
- SST (somatostatin)
- STAT3 (signal transducer and activator of transcription 3)
- TNFRSF9 (TNF receptor superfamily member 9)
- TP53 (tumor protein p53)

Gene set: Congenital Absence Of Liver
Link: https://www.disgenet.org/browser/0/1/0/C0266258
